# Rab-protein geranylgeranyltransferase complex

Organism: Canis lupus familiaris
Source: Gene Ontology annotations
Aspect: cellular component
Evidence codes: IBA biological aspect of ancestor; IEA electronic annotation

An protein-containing complex which catalyzes of the transfer of a geranyl-geranyl group from geranylgeranyl pyrophosphate to a Rab protein. In mammals it is composed of an alpha and a beta subunit, and associates with an accessory protein Rep (Rab escort protein).

Genes annotated directly (5):
- A0A8I3P8V9: part of, IBA; IEA
- CHM (CHM Rab escort protein): part of, IEA
- CHML (CHM like Rab escort protein): part of, IEA; IBA
- RABGGTA (Rab geranylgeranyltransferase subunit alpha): part of, IBA; IEA
- RABGGTB (Rab geranylgeranyltransferase subunit beta): part of, IBA; IEA

Identifier: GO:0005968
Synonyms: GGTase-II complex; Rab geranylgeranyltransferase complex; RabGGTase complex
Parent terms: is a transferase complex; part of cytoplasm
